# kidney cortex hypoplasia

Organism: Mus musculus
Source: Mouse Genome Informatics, Mammalian Phenotype annotations of single-gene genotypes

decrease in the number of normal cells in normal arrangement in the kidney cortex, typically resulting in decreased size

Genes whose perturbation gives this phenotype (5):
- Pax2 (paired box 2): Pax2<tm1Pgr>/Pax2<+> PMID:8575306
- Fgf7 (fibroblast growth factor 7): Fgf7<tm1Efu>/Fgf7<tm1Efu> PMID:9876183
- Kl (klotho): Kl<tm1.2Tel>/Kl<tm1.2Tel> PMID:22878961
- Krd (kidney and retinal defects): Krd/Krd<+> PMID:7835879
- Mmp14 (matrix metallopeptidase 14 (membrane-inserted)): Mmp14<tm1Ski>/Mmp14<tm1Ski> PMID:20727881

Identifier: MP:0011360
Synonyms: hypoplastic kidney cortex; hypoplastic renal cortex; kidney cortical hypoplasia; renal cortex hypoplasia; renal cortical hypoplasia
Parent terms: is a abnormal kidney cortex morphology
